Gene list: PMC9075502-crc-21-0022-s07.xlsx-WT Vs KD-Unnamed 0 AR
Species: Homo sapiens
Database: Enrichr library Rummagene transcription factors
Study: PMC9075502
Set type: gene sets mined from supplementary tables of open-access papers
Resource: https://rummagene.com/

Genes (210):
PDE8A, NR2F6, LYSMD2, QPCT, SYBU, BCL3, ZNF385A, TNFRSF10D, CYTIP, KIAA1217, PTPN22, ARHGEF3, PCBP3, SLIT1, GLUL, CBX2, MLLT11, NCF4, ABRACL, HENMT1, CCR7, LTB, IL4I1, PRR5, KLF6,
TMEM71, H2BC11, WHAMM, SLC46A1, TOR4A, PLA2G15, FAM131C, CA8, MT2A, EVI2A, LGALS3, TRIM8, TUBA1A, EGR2, HAAO, ARPP21, FURIN, NEU1, AP1S2, IDH1, MELTF, SLC1A3, CCDC102A, GFPT1, CABIN1,
HSPA1B, UPP1, CSF2RB, RGS3, SERTAD4, TNFAIP2, HVCN1, HCK, ITGB7, CBS, NRG4, PDXK, CHST11, POU5F1B, BNIP3L, TTC9, KRT10, RUNX2, CSRNP1, GUCA1A, ANKEF1, ZSWIM8, ISG20, TNFRSF13B, TMEM200A,
TNFRSF10A, PTPN7, RGS1, RHOBTB2, TEC, NAB2, POU2F2, IL10, NRN1, FAM222A, LONRF1, FAM78A, KCNMA1, SLC12A7, NUDT16, SYS1, ICAM2, KLF10, TANGO2, TGFBR2, ZNF771, EGR1, SOCS1, B3GNT7, TTLL11,
CARD19, PTP4A3, HNRNPLL, S100A11, PIM3, MS4A1, TNFRSF14, CSNK1E, IGF2R, DUSP4, DUSP5, PPP1R15A, NUMBL, HMGCR, ISG15, SLC41A1, KCTD15, TNFRSF12A, DHRS2, FSD2, AQP3, SGK1, SLAMF7, SEC14L1, TNFSF8,
MICAL1, MT1X, ADM, POU5F1, TPM4, OGDHL, DAD1, TNFRSF10B, RASAL3, TRAK2, GNB3, ASTL, SERINC4, SQSTM1, TPTEP2-CSNK1E, ELL3, CTXN3, TPST1, USP28, ZMIZ1, ARL15, FCMR, ICOSLG, GNB4, EDEM1,
DYNC1I1, DUSP15, PALS1, IFT54, ADAT3, COX16, ZNF280D, TSPOAP1, IFI30, SPN, GUCA1ANB-GUCA1A, SMIM14, PHACTR1, CCL3, TMEM145, CTH, CCL3L3, CNR1, SOX2, S100A10, SERPINH1, IL2RG, NRROS, FYN, ALDH1L2,
FMOD, BLVRB, RTEL1, INHBE, HLA-DOB, BHLHE40, TNFAIP3, PIK3IP1, KCNQ1, SEMA7A, FLNA, MBLAC2, GPR160, TNFRSF10C, EFTUD2, TICAM2, ACSS2, RMI2, SNAI2, CREB3L1, TFAP4, AICDA, CCL3L1, CHD7, PDLIM1,
FAM43A, OR51E1, IFITM2, GM2A, IFITM3, KAT6B, ALDOC, HTR3A, ABHD8, CCL18
